NKX2-1 (NK2 homeobox 1)
Homo sapiens, ChIP-Atlas target genes

Method: ChIP-seq peaks within 5 kb of the transcription start site, averaged over public experiments; at most 1,000 genes are listed

Genes ranked by mean peak score (1000):
PAX6, MBIP, HRH2, ETHE1, ZNF575, FGFBP1, MRPL38, PSD2, CDC27, ESRP2, ETV3, CCL28, DSCAML1, NATD1, CD300LG, PSMA6, BACH1, LTBP1, PPCDC, YKT6, MTHFD2L, PDE4DIP, MFAP3L, SLC37A1, NHSL1,
NKX2-2, SREBF1, CIMIP5, CHRNA9, PGLYRP4, DNAJB13, JPT2, NCALD, CPD, ZNF687, RRAD, MEF2C, SZRD1, MIA2, HNRNPD, MYO10, BAHCC1, BCL9, TPD52, GOLGA7B, RTKN2, ZNF782, FGF8, CDKL5, RIPPLY3,
S100A2, MAP3K9, NKX2-8, SEMA3C, PCGF1, LBX2, C11orf86, TIMM10B, ARFIP2, PYROXD1, KIAA1217, KIAA0319, ATP5MC3, C14orf119, ACIN1, CASD1, MTHFR, CLCN6, ZNF100, CEP20, ABHD2, POU2AF3, FUCA2, C6orf62, CLINT1,
FAP, MTMR12, SHF, TUFT1, ATP6V0A4, GPR68, PPP1R3B, IQGAP2, KRT4, GARIN2, TPM3, BLCAP, LY6K, RPS16, ASCC2, UXS1, SPAST, TMEM70, ELOC, TTC39C, SLC19A2, CEBPE, NNAT, HES5, PRRT1,
PPT2, ANXA1, ZNF714, IFRD1, PRCP, DDIAS, FUS, DOCK5, FUBP3, PAX7, SLC45A4, HHIPL1, CCDC85C, GANAB, WDR74, COL6A5, NOG, ARL4A, LIMK1, CAPN2, SPRR2D, C16orf89, H4C15, H4C14, EIF5AL1,
SLC7A6, FAM32A, CPA4, JTB, NRARP, IRAG1, ANK2, RNF11, PIK3CB, SNTN, PTP4A1, ABR, DCLRE1B, AP4B1, HAPSTR1, SFTPA1, SBF2, ATG2A, TPRG1, GRAP2, MCU, ZBTB38, RINT1, HLA-G, C12orf75,
PHC2, SPRR1B, ARAP1, KDM1A, CLIP4, DYNLT1, NFKBIA, TOX4, RAB2B, B3GNT6, SYTL3, QTGAL, FHDC1, EEIG1, NFE2L3, PIP5K1A, UTP3, CS, SFTPB, RNF20, TTC39A, FAM47E, EEPD1, PUM2, AFTPH,
AXDND1, MINDY2, FAM47E-STBD1, SPTB, OTUD3, HNMT, CTTN, TCAF2, DAPP1, LARP1, RHNO1, FOXM1, DNMBP, KRT3, TUFM, SH2B1, PLGLB2, PLGLB1, UBA5, RASL11B, SETDB2, CAB39L, CGN, LY6G6D, TMEM230,
BDP1, STING1, IL1R1, ANO1, RIMOC1, ZKSCAN1, AJAP1, C3orf52, DAPK2, ACMSD, IFT172, RPGRIP1, MPIG6B, GTF2A2, AMPD3, BCAR1, HACD3, NAPSA, IBTK, FIGNL1, TBL2, RABGAP1L, ALDH3B1, TMEM131L, RASA4,
TEX46, HEG1, LGALS3, LITAF, PARP2, NUP42, CEACAM3, ZC3H14, SLC36A4, SORBS1, SCNN1A, LTBR, LY6G6C, WHAMM, FSD2, KRT18, RORC, ZNF346, PPP1R3G, HBZ, IVL, RADIL, HNRNPLL, STAT2, APOF,
PDE4D, ZNF785, VAMP4, ZNF622, P4HA2, MAP2K4, ZCCHC8, PPME1, C2CD3, CCDC30, SYT17, GPR39, KLRC3, KAZN, ANKK1, USP35, KCTD21, KPNA7, TMEM265, PLEKHB2, SLC25A36, SLC39A1, CHD1L, MAP2K3, POGZ,
GPR183, IFNLR1, RNF43, PKP2, AFAP1, SCMH1, FCHO2, TMEM259, MEIOB, SRSF10, DLG2, ARIH1, DHX8, CCNI, TIFAB, DCANP1, LPIN1, XAGE1B, XAGE1A, CTSS, DGKD, ZNF764, TBC1D14, FOXP1, CST6,
ARHGDIB, RASA4B, MAD2L1BP, GTPBP2, GSN, IL19, PAXBP1, PPFIBP2, FAH, TAF8, CCND3, EPHB3, TTC13, SPAG7, PPP1R35, VNN3P, TXNRD1, RASL10B, CORO2B, EXOSC5, BCKDHA, SCT, CDHR5, TGFBR2, CHMP5,
BAG1, VN1R4, GRAMD2A, DMRT2, ALG10, CCDC107, KHDC4, SFT2D2, SPSB1, PTRHD1, CENPO, XRCC2, AKR1C3, UBAP2, NELL1, PIP5KL1, PKIG, ABCC4, MARCHF9, GCK, CDK4, RTL5, KRT8, GBA1, NDUFB3,
LAPTM4B, HYCC2, IGF1, ESYT1, ETV5, C6orf89, RAD18, GALC, MRPL27, EME1, C1orf174, CNN2, COPS4, ZNF430, TMEM161B, EVA1A, EPM2A, PGF, PPRC1, CD164L2, SNRNP70, UCKL1, ATF3, PPP1R14D, PPP1R12B,
MAPK13, ZPR1, ATF7IP, PAPOLG, BAHD1, INTS1, OCIAD2, RTL9, ZYX, FAM131B, RIMBP3C, RIMBP3B, LDHA, NRL, NUDT2, KIF24, MAPK8, SH3BP4, TRIB1, CA12, SLA2, PPP2CB, CEP85L, APBA1, MTPN,
LUZP6, TMT1B, NARF, CCDC198, PA2G4, OSMR, SHISA9, PGK1, MDP1, CHMP4A, COMMD7, ZNF142, BCS1L, RASSF10, STPG1, NIPAL3, CABLES1, CAPN8, WIPF2, CCNB1IP1, MAGI3, SYNGAP1, CUTA, NINJ2, AFF1,
CCDC33, HOPX, RALGAPA1, SELENBP1, AHCY, HEPH, ZNF3, PRC1, FHIP2B, CRTC2, SLC19A3, MBD4, IFT122, STK40, INPP5B, BID, HYCC1, FOS, PTK2, AHCYL2, SLC34A1, LTA4H, SOS1, TREM1, LOC389199,
ACE, SLC12A6, ZNF143, VCPIP1, SEMA4B, C8orf44-SGK3, PSMD3, PXMP4, FBXO32, PDCD7, ZNF655, FRMPD1, CREB3L4, MAPRE3, ATP1B1, TMEM156, THEM4, VPS72, TMCC1, EIF4G1, GUF1, DAGLB, BRIX1, TANC1, MSANTD3-TMEFF1,
PGAP2, KCNMA1, HSP90B1, B3GALT4, SKA2, PRR11, LAMB3, ZNF429, PCF11, SELPLG, MAP2, RASGRF1, FRG2C, SYTL2, ENSA, PTPRF, IL18BP, SPAG9, GZMB, CLTA, PI4KB, PSMD8, GOLPH3L, SLC39A10, EIF2B2,
DGCR6L, YOD1, PFKFB2, DOCK3, MAP4K1, HYAL1, EIF3K, ZSCAN16, ASPH, TRIM34, CBR4, TAF15, TRIM2, BRD3OS, DKC1, GATAD2A, ZNF90, ARHGAP40, ZNF444, CACHD1, NF2, CELF2, STK24, IFT27, S100A13,
PCK2, TSPAN3, ZNF7, CPNE1, ADGRF5, COL23A1, KRT15, SLC22A23, VTA1, NMBR, AKIRIN1, CDV3, MEA1, KLHDC3, RASSF5, SLC4A2, NAT16, CDK5, PPP2R3A, CLDN12, NCOA1, CDC50B, ADISSP, SLC41A3, TMX1,
DOT1L, GLUL, SMO, MFGE8, CLPTM1L, CRABP1, FHIP1B, CNGA4, MARK2, ULBP3, CHTOP, MPEG1, ACOX2, CLDN1, ABCF2, SMAD3, LRRC47, TMEM87A, GANC, PSMB5, AKAP11, TBL1XR1, NAA38, PDIA4, FAM131A,
GTPBP4, RPH3AL, IL10, CEP250, TP63, PPP2R5A, DLGAP5, MBLAC1, ARRB1, FRYL, TPCN1, DCLK1, MRPL3, RPL27, ISG20, NSMCE1, NRCAM, HROB, CD55, KRT80, RUNX1, SEPTIN9, GALNT5, ABLIM1, SLC39A7,
RXRB, RING1, LRPPRC, HSD17B8, SLC16A11, SLC25A45, FRMD8, LDHB, TRIM55, H2BC12, H2AC12, MGST1, CCNY, CDCA4, TNIP1, RBM4, MYH9, ZFYVE1, SPATC1L, ISOC2, ARL14EPL, NFIL3, DCAF8, SERPIND1, FCMR,
CALCOCO1, SACK1A, TMEM126B, TSNAXIP1, RANBP10, TNC, S100A4, ATN1, MDM4, WDR70, NUP155, PHACTR4, SGMS2, MRPL45, EVA1B, MTUS1, ZBED2, CCL20, PLS1, STAT3, GDAP1, SCARF1, BCAS1, FGB, BPIFA1,
PPP1R3D, FAM217B, SRD5A2, PTPN12, CHD3, PHF12, FRG2, TTC33, NEMP1, SCNM1, LYSMD1, SYNE2, H2BC21, H2AC21, H2AC20, GATAD2B, WSB1, TIMP4, APOBEC3B, RAPGEF1, SORBS3, ITGA3, PON2, C12orf43, CFAP95,
ANKMY1, DYNC2I2, C1orf74, DSG4, PITHD1, NDUFA8, MORN5, LOC102723451, C21orf140, SLC46A3, CCDC88B, SLC7A7, CALM1, UBA3, ARL6IP5, AP3S1, TBP, ERCC4, SRP68, BCL6, KCNG4, UGGT1, TEAD4, NFIB, ZNF354C,
MAP1LC3B, FBXO31, TDRKH, MIIP, AKAP6, SP1, RABIF, PRSS2, NDUFA6, CHLSN, RARA, BDKRB2, TAF6L, CD274, DDAH1, MGAT4C, CSF3R, SRSF5, SNX8, NECTIN4, S100A16, MCHR1, LOC101928841, ZC3H7A, TPR,
ODR4, OTUB2, TCTN3, RANGRF, SLC30A6, EGLN1, PSMD4, GAS7, SAMHD1, HMGCS1, FJX1, METRN, SUFU, ACTR1A, PSMC6, S100A11, MICAL1, COX16, SPRING1, RNFT2, FOXN1, PARS2, FKBP3, FANCM, RAB24,
PRELID1, TMEM52, CALML6, VPS13B, MUC22, MAFK, TXNL4B, DHX38, SPTBN4, KHDRBS3, RMND1, POC5, DCPH1, NEDD9, PEX19, SARS1, ADCK5, GUCA1B, RAMAC, MT1H, MAP3K13, VAC14, UBE2H, HSPB1, TEDDM1,
BAZ2A, TNK2, AJUBA, LDLRAD4, FDXACB1, CFAP68, NFX1, RAB5B, ECM1, SIRT4, C19orf33, CA9, ARHGEF39, RBFOX2, KRTAP4-9, GALNT18, PPP1R21, ERBB3, AGXT2, TGIF1, HACL2, NUP214, ASB5, RAB1B, KAT8,
SERPINB4, C2CD4D, KLHL36, OSGIN2, ATOSA, PMVK, FOXR1, KIF6, RAI14, SEMA4F, UBE2B, CDKL3, GPRC5A, C4BPB, GPD1L, AMY1C, AMY1B, AMY1A, ST7, PCBP1, CNOT8, MEGF6, HDAC9, GIT1, ANKRD13B,
CLDN4, F2RL1, UBAP1, TOP6BL, EPG5, RALGPS1, BLVRB, AIM2, NFIX, SIPA1L2, RASEF, CDC14B, RAET1E, GREB1, OVOL1, ARHGAP45, ATL2, RAB22A, SLC25A21, CCK, SLC35E1, TTC5, TTC9B, GDPD4, MX2,
LTC4S, CDH18, ERI1, HOXA3, DHRS9, NOC3L, NANP, HNRNPL, PTPRE, POMGNT1, GRK2, CDC25A, MEF2D, CTNNB1, ALCAM, XPR1, HSPA5, SDR16C5, LMO3, TPCN2, ST6GALNAC4, VPS52, RPS18, C5orf34, FABP7,
LENG9, TSPAN17, PLGRKT, CDK8, B3GAT3, ZMYM4, CLK1, TPRA1, RALGAPB, NDUFS8, BFSP1, NLRP1, MUC4, CSE1L, RGS3, GDF15, BCL2L1, KLF9, GOLGB1, BCL10, LIMA1, CERS4, ARPIN, WFIKKN1, SULT1C2,
PLAAT2, TRIM6-TRIM34, TRIM6, ZNF213, AHCYL1, SPDYE14, SPDYE10, EPC2, FGD3, NT5C2, KALRN, CAP1, FBXL22, SLC51B, PTTG1IP, FGF1, RNF169, BICD1, ARPIN-AP3S2, TRAPPC6B, PNN, MS4A15, MFF, PLA2G2F, ZFYVE26,
RAD51B, EIF2AK3, MYO18A, PROM2, RBX1, RNPEPL1, LPIN2, DUX4, SMIM19, SLC20A2, EGLN2, SPRED2, MYBPH, STARD13, TFB2M, CNST, NEK6, PTTG2, ANXA2, MEGF8, MT1G, RP1, HMGB4, TOP2A, TRIOBP,
TMEM144, EXPH5, BLNK, NDUFAF6, PBX1, FUT3, MLEC, VAMP5, HADHB, HADHA, DUSP6, SCN4A, GPX4, PLA2G4E, MBNL2, UQCRC2, AMBRA1, DUSP16, ZNF576, IRGQ, MACC1, EEF1AKMT4-ECE2, EEF1AKMT4, ALG3, AQP5,
ANKRD42, GAL3ST3, KLRC2, P2RY6, KNSTRN, TEDC1, R3HDM4, CRIP1, SLC67A1, TESK1, CARD16, TUBA1C, RBM42, NPC2, ISCA2, ARHGAP31, DYNC2I1, DCSTAMP, SF3B2, RAB7B, ZNG1E, ASF1B, MAP1LC3C, TLE3, TKT
